cyclic nucleotide biosynthetic process
Homo sapiens, Harmonizome dataset GO Biological Process Annotations 2015

The chemical reactions and pathways resulting in the formation of a cyclic nucleotide, a nucleotide in which the phosphate group is in diester linkage to two positions on the sugar residue. (Gene Ontology, GO_0009190)

Link: http://amigo.geneontology.org/amigo/term/GO:0009190
Set type: biological process

Genes (33):
ADCY1, ADCY10, ADCY2, ADCY3, ADCY4, ADCY5, ADCY6, ADCY7, ADCY8, ADCY9, ADM, ADORA2A, AMPD2, AQP1, CALCRL, CGAS, GUCA2B, GUCY1A1, GUCY1A2, GUCY1B1, GUCY2C, GUCY2D, GUCY2F, HTR2B, HTR2C,
NPPA, NPPB, NPPC, NPR1, NPR2, RAMP2, TAAR1, UCN2
